Organism: Xenopus tropicalis
Source: Gene Ontology annotations
Aspect: biological process
Evidence codes: IBA biological aspect of ancestor

Genes annotated directly (3):
- stra6 (signaling receptor and transporter of retinol STRA6): involved in, IBA
- stra6l (stra6-like gene 1): involved in, IBA
- stra6l.3 (stimulated by retinoic acid gene 6 protein like gene 3): involved in, IBA

GO term: vitamin A import into cell
The directed movement of vitamin A from outside of a cell, across the plasma membrane and into the cytosol. Vitamin A is any of several retinoid derivatives of beta-carotene, primarily retinol, retinal, or retinoic acid.
Identifier: GO:0071939
Synonyms: vitamin A uptake
Parent terms: is a vitamin transmembrane transport; is a vitamin A transport; is a import into cell; is a lipid import into cell
